microRNA set: positive regulation of signal transduction (GO:0009967)
Species: Homo sapiens
Database: miEAA, GO Annotations indirect mature

microRNAs (109):
- hsa-miR-6731-3p
- hsa-miR-3689b-3p
- hsa-miR-128-3p
- hsa-miR-3689a-3p
- hsa-miR-383-3p
- hsa-miR-548ap-3p
- hsa-miR-1273h-5p
- hsa-miR-6780a-5p
- hsa-miR-216a-3p
- hsa-miR-145-5p
- hsa-miR-4665-5p
- hsa-miR-3202
- hsa-miR-3913-5p
- hsa-miR-744-5p
- hsa-miR-124-3p
- hsa-miR-92a-3p
- hsa-miR-30c-1-3p
- hsa-miR-625-5p
- hsa-miR-6785-5p
- hsa-let-7d-5p
- hsa-miR-548at-3p
- hsa-miR-6757-5p
- hsa-miR-548ay-3p
- hsa-miR-4725-3p
- hsa-miR-664b-3p
- hsa-miR-542-3p
- hsa-miR-4271
- hsa-miR-19a-3p
- hsa-miR-4723-5p
- hsa-miR-30b-3p
- hsa-miR-323a-3p
- hsa-miR-1250-3p
- hsa-miR-3652
- hsa-miR-7111-5p
- hsa-miR-337-3p
- hsa-miR-202-5p
- hsa-miR-4536-5p
- hsa-miR-652-3p
- hsa-miR-6745
- hsa-miR-5787
- hsa-miR-196a-3p
- hsa-miR-4505
- hsa-miR-548aa
- hsa-miR-6870-5p
- hsa-miR-214-5p
- hsa-miR-146a-5p
- hsa-miR-4728-5p
- hsa-miR-548t-3p
- hsa-miR-548c-3p
- hsa-miR-5698
- hsa-miR-1275
- hsa-miR-6788-5p
- hsa-miR-6780b-5p
- hsa-miR-29b-3p
- hsa-miR-4747-5p
- hsa-miR-3685
- hsa-miR-5010-5p
- hsa-miR-5196-5p
- hsa-miR-219b-5p
- hsa-miR-222-3p
- hsa-miR-3122
- hsa-miR-4272
- hsa-miR-6779-5p
- hsa-miR-711
- hsa-miR-6811-3p
- hsa-miR-218-5p
- hsa-miR-363-5p
- hsa-miR-19b-3p
- hsa-miR-5010-3p
- hsa-miR-3689c
- hsa-miR-7106-5p
- hsa-miR-149-3p
- hsa-miR-34a-5p
- hsa-miR-10b-5p
- hsa-miR-6842-3p
- hsa-miR-636
- hsa-miR-570-3p
- hsa-miR-30c-2-3p
- hsa-miR-132-3p
- hsa-miR-6513-5p
- hsa-miR-153-5p
- hsa-miR-3179
- hsa-miR-4525
- hsa-miR-129-5p
- hsa-miR-1-3p
- hsa-miR-887-5p
- hsa-miR-1-5p
- hsa-miR-3165
- hsa-miR-484
- hsa-miR-6074
- hsa-miR-6883-5p
- hsa-miR-5707
- hsa-miR-384
- hsa-miR-6509-3p
- hsa-miR-27a-3p
- hsa-miR-552-5p
- hsa-miR-4430
- hsa-miR-450a-1-3p
- hsa-miR-6514-3p
- hsa-miR-579-3p
- hsa-miR-2113
- hsa-miR-889-5p
- hsa-miR-6799-5p
- hsa-miR-548as-3p
- hsa-miR-3681-3p
- hsa-miR-24-3p
- hsa-miR-4436b-5p
- hsa-miR-4731-5p
- hsa-miR-5696
